extrinsic component of presynaptic endocytic zone membrane
Homo sapiens, SynGO

GO term: GO:0098894

Annotated genes (10):
- PICALM (phosphatidylinositol binding clathrin assembly protein): PMID 15558718 (intacttissue, em, antibody)
- AMPH (amphiphysin): PMID 11879655 (intacttissue, em, antibody)
- CTBP1 (C-terminal binding protein 1): PMID 32075774 (cultneuron, hires, antibody)
- EPS15L1;EPS15: PMID 17620409 (intacttissue, em, confocal, antibody)
- AP2B1 (adaptor related protein complex 2 subunit beta 1): PMID 8682861 (intacttissue, em, antibody)
- EPN1 (epsin 1): PMID 18430801 (intacttissue, em, confocal, antibody)
- SNAP91 (synaptosome associated protein 91): PMID 15558718 (intacttissue, em, antibody)
- AP2S1 (adaptor related protein complex 2 subunit sigma 1): PMID 8682861 (intacttissue, em, antibody)
- AP2M1 (adaptor related protein complex 2 subunit mu 1): PMID 8682861 (intacttissue, em, antibody)
- DNAJC6 (DnaJ heat shock protein family (Hsp40) member C6): PMID 29652249 (cellfree, msms, none)
